# bicarbonate channel activity

Organism: Macaca mulatta
Source: Gene Ontology annotations
Aspect: molecular function
Evidence codes: IEA electronic annotation

Enables the energy-independent facilitated diffusion of bicarbonate through a transmembrane aqueous pore or channel.

Genes annotated directly (3):
- BEST2 (bestrophin 2): enables, IEA
- BEST1 (bestrophin 1): enables, IEA
- BEST4 (bestrophin 4): enables, IEA

Identifier: GO:0160133
Synonyms: hydrogencarbonate channel activity
Parent terms: is a bicarbonate transmembrane transporter activity; is a channel activity
